# PD224476

Organism: Homo sapiens
Source: Probes & Drugs

Targets (6):
- CCNA2 (cyclin A2): biochemical pActivity 5.12
- CCND3 (cyclin D3): biochemical pActivity 7.85
- CDK2 (cyclin dependent kinase 2): biochemical pActivity 5.12
- CDK4 (cyclin dependent kinase 4): biochemical pActivity 8.21
- CDK6 (cyclin dependent kinase 6): covalent; biochemical pActivity 7.85
- CDK9 (cyclin dependent kinase 9): biochemical pActivity 5.74
